Gene list: phospholipase A1 activity
Species: Homo sapiens
Database: Harmonizome dataset GO Molecular Function Annotations 2025
Link: http://amigo.geneontology.org/amigo/term/GO:0008970
Set type: molecular function
Association: gene-molecular function associations from curated gene annotations
Measurement: association by literature curation

Genes (20):
PLAAT3, ABHD3, PLA2G4C, PNLIPRP1, PLA2G4D, PLAAT4, LIPG, PLAAT2, PLA1A, PLAAT1, PLAAT5, PNLIP, PNLIPRP2, PLA2G4E, PLA2G4B, PLA2G15, PNLIPRP3, LIPC, LPL, PLA2G4F
